# neurodevelopmental disorder with dysmorphic facies and cerebellar hypoplasia

Organism: Homo sapiens
Source: GenCC gene-disease validity submissions

Genes (1):
- EXOC2 (exocyst complex component 2): limited (unknown, Labcorp Genetics (formerly Invitae)) PMID:21700618 PMID:23548203; moderate (autosomal recessive, PanelApp Australia) PMID:32639540

Identifier: MONDO:0859141
